Organism: Mus musculus
Source: TFLink, small- and large-scale evidence

Targets (1):
Fos

Transcription factor: Rps6ka5 (ribosomal protein S6 kinase A5)
